Organism: Homo sapiens
Source: miEAA, miRTarBase mature

microRNAs (12):
hsa-miR-1227-3p, hsa-miR-1228-3p, hsa-miR-421, hsa-miR-4701-5p, hsa-miR-4715-3p, hsa-miR-4735-5p, hsa-miR-4775, hsa-miR-4794, hsa-miR-5683, hsa-miR-576-3p, hsa-miR-590-3p, hsa-miR-664a-5p

microRNA set: PQLC2
